spindle localization
Homo sapiens, Gene Ontology annotations

Any process in which is the spindle is transported to, and/or maintained in, a specific location.

Identifier: GO:0051653
Synonyms: establishment and maintenance of spindle localization; spindle localisation
Parent terms: is a cell cycle process; is a organelle localization
Child terms with annotated genes: establishment of spindle localization (58)
Aspect: biological process
Evidence codes: IBA biological aspect of ancestor; IEA electronic annotation; IMP mutant phenotype

Genes annotated directly (2):
- KASH5 (KASH domain containing 5): involved in, IBA; IEA
- ASPM (assembly factor for spindle microtubules): involved in, IMP PMID:21044324

Further genes annotated to more specific terms (58):
- LLGL2 (LLGL scribble cell polarity complex component 2)
- LLGL1 (LLGL scribble cell polarity complex component 1)
- CDK5RAP2 (CDK5 regulatory subunit associated protein 2)
- DYNLT1 (dynein light chain Tctex-type 1)
- HTT (huntingtin)
- FMN2 (formin 2)
- DCTN1 (dynactin subunit 1)
- CFL1 (cofilin 1)
- ARHGEF2 (Rho/Rac guanine nucleotide exchange factor 2)
- UBXN2B (UBX domain protein 2B)
- CLASP1 (cytoplasmic linker associated protein 1)
- KAT5 (lysine acetyltransferase 5)
- MOS (MOS proto-oncogene, serine/threonine kinase)
- NLRP7 (NLR family pyrin domain containing 7)
- TLE6 (TLE family member 6, subcortical maternal complex member)
- MAPRE1 (microtubule associated protein RP/EB family member 1)
- SAPCD2 (suppressor APC domain containing 2)
- NSFL1C (NSFL1 cofactor)
- ZW10 (zw10 kinetochore protein)
- SPIRE1 (spire type actin nucleation factor 1)
- NUSAP1 (nucleolar and spindle associated protein 1)
- OOEP (oocyte expressed protein)
- MAP4 (microtubule associated protein 4)
- ITGB1 (integrin subunit beta 1)
- GJA1 (gap junction protein alpha 1)
- PKHD1 (PKHD1 ciliary IPT domain containing fibrocystin/polyductin)
- INSC (INSC spindle orientation adaptor protein)
- CCDC66 (coiled-coil domain containing 66)
- GNAI1 (G protein subunit alpha i1)
- INPPL1 (inositol polyphosphate phosphatase like 1)
- NDEL1 (nudE neurodevelopment protein 1 like 1)
- SKA1 (spindle and kinetochore associated complex subunit 1)
- KPNB1 (karyopherin subunit beta 1)
- HDAC3 (histone deacetylase 3)
- ESPL1 (extra spindle pole bodies like 1, separase)
- PADI6 (peptidyl arginine deiminase 6)
- NDE1 (nudE neurodevelopment protein 1)
- ENKD1 (enkurin domain containing 1)
- BCCIP (BRCA2 and CDKN1A interacting protein)
- SPDL1 (spindle apparatus coiled-coil protein 1)
- MISP (mitotic spindle positioning)
- CENPA (centromere protein A)
- SKA3 (spindle and kinetochore associated complex subunit 3)
- KHDC3L (KH domain containing 3 like, subcortical maternal complex member)
- CLASP2 (cytoplasmic linker associated protein 2)
- DYNC1H1 (dynein cytoplasmic 1 heavy chain 1)
- NLRP5 (NLR family pyrin domain containing 5)
- GPSM1 (G protein signaling modulator 1)
- PAFAH1B1 (platelet activating factor acetylhydrolase 1b regulatory subunit 1)
- ANKFN1 (ankyrin repeat and fibronectin type III domain containing 1)
- NLRP2 (NLR family pyrin domain containing 2)
- SKA2 (spindle and kinetochore associated complex subunit 2)
- SPIRE2 (spire type actin nucleation factor 2)
- NUMA1 (nuclear mitotic apparatus protein 1)
- NDC80 (NDC80 kinetochore complex component)
- KIF25 (kinesin family member 25)
- ZBED3 (zinc finger BED-type containing 3)
- GPSM2 (G protein signaling modulator 2)
